Factor: BCL3 (BCL3 transcription coactivator)
Organism: Homo sapiens
Source: ChIP-Atlas target genes
Method: ChIP-seq peaks within 1 kb of the transcription start site, averaged over public experiments; at most 1,000 genes are listed

Genes ranked by mean peak score (1000):
WDR74, ZBTB4, POLR2A, TTI2, SIRT4, POLDIP3, C12orf57, SRSF7, HEXIM1, FTL, ZNFX1, SLC3A2, H4C15, H4C14, RPLP1, SRSF2, MFSD11, TMSB10, CEBPA, SLC1A5, JPT1, CSKMT, C11orf98, H3-3B, MAT2A,
PFKFB3, NXF1, EIF4G2, FUS, HNRNPH1, POLR3D, TRAF7, MTHFD2, TOB1, PABPC1, CALM1, UBB, TRIM28, MED11, EIF4A1, RPLP0, CSRNP2, MTRFR, TUBA1B, IER5L, ZBTB37, IER5, BTG1, GADD45B, RPL23,
KRT8, RPL28, RPL13A, UBA2, CEBPB, EIF4A3, H4C3, ID2, RPS27, NAGK, ZNF574, ELF3, RPS2, TUBB4B, TRIB1, UBE2S, SPTAN1, ID1, RPL6, GAPDH, NUFIP2, MCL1, RHOB, VAMP1, PSMD8,
FSCN1, SRSF3, SLC7A5, NOL11, SERTAD1, DDX5, SOCS1, ZNF143, DMAC2, POLE4, CCDC80, ARL6IP1, DGAT1, FGL1, TUBA1C, BAIAP2, DNAJB4, SLC38A2, PRRG2, NOSIP, RPS20, RPS6, RND3, PRDX1, IGFBP4,
RPL38, TGOLN2, ZFP36, WSB1, RCC1, RPS19, NABP1, INTS6, RPL12, LRSAM1, TMBIM6, RPS3, RPS16, RBMX, RPL41, NPM1, RPL10A, RPSA, SOCS3, NKIRAS1, NUCLEOLIN, CALM2, CYCS, NFKBIZ, EIF1,
MEPCE, ZCWPW1, THADA, NGRN, STIP1, RPS7, PRMT2IP, HNRNPA1, CBX5, SRSF6, H2AX, DPY19L3, MT1X, EEF2, SGF29, SPPL2A, MTRNR2L8, POR, CSNK1G3, TRIM25, ZFP36L1, PAF1, HNRNPA2B1, CBX3, DDIT4,
APTX, RPL15, PARP2, TK1, NBPF1, MKNK2, EEF1A1, RPL26, TAX1BP3, EMC6, C19orf48P, HNRNPAB, AMD1, PLK2, DNAJA1, SNRPB, H4C4, KATNBL1, DPY30, HSP90AB1, OAT, RPS5, SQSTM1, CCNL1, MTHFS,
PKM, DHX9, AKR1C2, KRT7, RPL37A, ADCK5, H4C16, TNFRSF10D, DNAJC25-GNG10, DNAJC25, FBL, JUND, TAF15, RSRP1, SLC30A6, ERRFI1, H4C8, RPL37, RPL13, GRAMD1A, BCL3, RPL3, MRPL53, ING1, FAM53C,
CDC25C, H2BC18, RPL5, MYL6, INTS5, CST3, SCRIB, USP42, ZWILCH, RPL4, EIF4A2, PABPC4, HSPA2, KIF18B, FAM234A, SMOX, RAB11A, BIRC6, RPS12, LBH, ATP5F1B, SNAI1, PUS7, RGS2, ZSWIM7,
TTC19, RCN2, KANSL2, RPL8, SRSF5, PPP1R15A, HSP90AA1, BRD2, CCT7, ZNF546, DDIT3, SLC45A4, RBM34, RPL27, SPHK2, RPL18, KCTD7, HSPA1B, MTIF2, KRABD2, LUC7L, RARB, LSM14A, IFRD1, SKP1,
FDXR, CDKN1A, ZFP36L2, H3C1, MYBBP1A, H1-2, ERN1, CRLS1, STRAP, HES6, UGDH, ACTB, COMMD1, ACACA, EPHX1, WRAP53, TP53, C2orf42, G3BP1, IMPA1, PCNA, EXT1, UGP2, PPIA, ZFAND5,
RARS1, MAN2C1, SKAP2, CFL1, URGCP, UBE2D4, DPY19L4, RPL24, PRADC1, EIF5, TPI1, TADA2A, YWHAQ, CYP20A1, VPS25, NARF, ITFG2, TTPAL, RABIF, CCT4, PITRM1, RND1, IMP3, H4C2, H2BC21,
H2AC20, ARL4D, NDRG1, H2AC21, DDX42, CCDC47, GADD45A, ZNF286A, OAZ1, LRRC37A3, ADM, NDUFAF3, DALRD3, RPS26, SLC25A3, FAM228B, STT3B, H4C1, NSRP1, FAM107B, DCXR, PPM1G, POLG, TFRC, DUSP5,
LOC100287896, LIPT2, ADI1, SUPT5H, PTMA, EXOSC6, SNRPG, AHCY, AKR1C1, SLC52A2, FBXL6, SEPHS2, MYO1E, HEXD, HGH1, H2AC19, H2AC18, PSMA4, TMEM170A, RPL7A, MED22, RPS8, ALDH1A1, INTS2, KCTD5,
PRKCA, GSTP1, RPS4X, OST4, NHERF1, MTMR10, SETD5, SAV1, RPL31, GARIN5A, EMC10, LENG8, TSPAN10, NPLOC4, PNP, TBL1X, HNRNPC, NQO1, GGCX, KNTC1, C5orf24, TOB2, ASPSCR1, ZDHHC4, PTGES3,
HERPUD1, LDHA, ZNF207, SERTAD2, PTPA, CRAT, GLS, PSMC6, CBX4, IER3, WDR35, TUBA1A, AQR, XPC, LSM3, ATP1B1, RPS27L, SIRT1, RBM14-RBM4, RBM14, POLR3B, PTMS, FANCA, TRAF4, BTG2,
BTBD10, PSAP, SMURF2, TJP1, SRA1, TUBB3, SDC4, NINL, TUFT1, SFPQ, ARL15, UBAP2, NOP58, RPL35, ARPC5L, H4C5, SCAMP2, MRPS35, FASN, RPL10, MRPL10, LRRC46, BRK1, PMAIP1, LFNG,
SGK1, TAF5, KLHL12, TEP1, HNRNPLL, EIF3K, JUNB, TBCB, POLR2I, GDF15, CAVIN1, NCBP3, UCHL1, ARIH1, YWHAE, TPRN, HDAC4, ASCC1, ANAPC16, SLIRP, ALKBH1, CIRBP, ISL2, MT2A, RPL27A,
SAMD4B, C19orf12, TMEM183A, ATP6V1B2, MAP4K1, IMPDH2, RPS24, RNPS1, GPI, CASC3, DYNLL2, BAMBI, USP32, NUP133, ZNF18, EIF3A, MED17, DBNL, APPBP2, CDC42EP3, SNRNP70, RPS15A, CCDC88A, RPL7, H1-3,
MRPS26, CRK, URI1, UBC, PLAG1, CHCHD7, FASTKD4, DNAJB1, RASA1, RETSAT, RANBP2, TRA2A, TNRC6B, MAPK8IP3, CCDC43, DNAJC9, NRL, ERF, TRIP4, ASNS, NOP2, NDUFAF4, KLHL32, RDH10, TPM3,
PPP3R1, BSG, PLS1, DDX3X, NUAK2, ZKSCAN2, RNF103, TMEM18, ZNF696, NANS, HAP1, PPP1CC, MYLIP, CEBPZ, HSPA1L, HSPA1A, METTL1, EEF1AKMT3, PCK2, NFKBIA, SRI, TAF4, NUDT19, ZNF248, SLC15A4,
RBM28, ANXA2, SF3B4, PRKRA, PJVK, CTNNB1, CCDC97, MTFMT, RNF34, TMEM147, COX5A, RAF1, JAG1, SELENOT, BRMS1L, OGA, ALDH16A1, P4HB, RBM12, CPNE1, NCOA5, RBM25, WDR62, THAP8, RPL22L1,
SLC25A4, SLTM, PMS2, AIMP2, GFOD1, MRPS18B, SPTSSA, CDR2L, ANAPC15, ARHGAP39, NDEL1, ICE2, TMEM242, PIP4K2B, HEXA, ATRN, PIWIL2, GZF1, INTS15, PLSCR3, PMPCA, ENTR1, ZC3H6, XRN2, TRPM7,
FAM219B, NUDCD1, RPS15, PTPRA, TEFM, RPL11, PFN4, IBA57, KIF5B, BICD2, ADPGK, EED, KHNYN, CBLN3, TIMMDC1, ATG16L2, WDR1, IDH3B, RHPN2, GFOD2, ANGPTL4, GOSR2, TCIM, BMS1, MYPOP,
FBXW2, SF3B6, PREB, RFX3, DYNLL1, HSPA8, FBXO22, RINT1, ZNF280C, RNF135, UNK, USP3, TONSL, DDX19B, SLC39A10, MESD, DESI2, SCFD1, KCTD13, RPL17-C18orf32, RPL17, PDCD7, MTF2, POLG2, SETD9,
CEBPD, AARS1, TXN, WDR5B, SDHAF1, GTF2B, CDK12, SPTY2D1, FAM133B, VMA12, POLDIP2, TMSB4X, SLC16A13, ODC1, SELENOI, ADGRF3, CLK1, POLR2J3, UBE2Z, SDHC, RPL36A-HNRNPH2, RPL36A, BTK, GCFC2, CITED4,
DVL2, BORCS5, TKFC, DDB1, ALDH7A1, ZC3H10, NIPSNAP2, TUBGCP5, LUC7L3, HIF1AN, PRKAG1, LUC7L2, GFUS, SLC35A5, ATG3, AKR1B10, RABGEF1, SNAPC5, CLTC, PDCD5, SLC38A10, FAM174C, KRT18, RMDN2, SERINC5,
MARCHF6, FOS, PLD3, CEBPG, TAF1B, ZNF565, RPS29, NASP, DHX8, EFCAB13, VIM, SLC39A13, TLNRD1, CCT2, RABGGTB, MATR3, RPL34, C19orf47, HNRNPH3, FGFR1, ZBED8, ANKRD1, KANSL3, UGT2B7, MAP2K3,
UTP6, CLNS1A, PRMT9, FAM43A, ESYT2, SLC16A1, SOX6, C11orf58, ABCA5, RPL36, TVP23B, NUTM1, NOP10, PBLD, NOL10, AMZ2, TSPAN17, GLG1, U2SURP, ZNF770, PA2G4, H3C13, CCS, CCDC87, RELT,
SYNRG, OLA1, THNSL1, SYNM, ZNF146, OGDH, NAT10, ORC5, CYBC1, LIN7C, SCO1, ADPRM, LRPAP1, GSTK1, TIPARP, ACYP2, THBD, RPL36AL, MGAT2, CHMP4A, HSPA5, TRA2B, EID2, HIGD2B, BBS4,
MKRN2, TSFM, VPS28, UBE2D1, STK17A, TIGD5, EEF1D, GLI4, ATF3, RTN3, MICU2, POLR2D, ATXN2L, RSPH3, MRPS21, TBC1D22A, B4GALT7, SLC39A14, EIF2AK3, PEX12, WASHC4, MTRNR2L2, DNAJC14, NSMCE3, HSPB1,
SECISBP2, GRINA, BTBD1, ZBTB45, PRR13, C11orf24, YWHAG, NOPCHAP1, STARD7, PHLDA1, SMG5, SNRPD2, QPCTL, COTL1, SEC11A, TPM2, ATP2A2, PLK3, CBFA2T2, ZFAND2B, CFAP36, RNF19B, DNAJA3, ACLY, MSTO1,
ZNF414, PTPN12, TIMM50, STAT1, PNMA1, VEGFA, UGGT1, FAM168B, CAPNS1, PHLDA2, ZNF624, KIAA1191, NHEJ1, NIT2, ZNG1E, FAM149B1, EEF1G, ECD, SDCBP2, H2BC5, FBXO21, WDR55, ZC3H12A, XRCC2, RPL32,
ZCCHC3, PPP6R1, PTPN11, MYC, VCL, DIMT1, HILPDA, SERPINE1, PSME4, SEC61G, RABEPK, CRIM1, PSMF1, MAPT, ABTB2, RPL23A, CYP24A1, TMEM267, POLR2J2, PRPSAP1, SLC5A6, ATRAID, THG1L, POMZP3, RIOX1,
SLC26A2, PPP1R3C, PRDX3, NACA, RTL8C, TMEM230, ACTR3, BAG3, RAD50, ZC3H7A, PTPN2, TSPYL2, TRAPPC6B, DDX19A, DDRGK1, FTH1, IMMT, AHNAK2, UTP4, MPV17, DERPC, CHTF8, MTG1, PCF11, SLFN5,
MRPL17, ZNF780A, GARRE1, POLA2, ZNF23, TATDN1, NDUFB9, ZNF584, NOLC1, PCIF1, ELAC2, PDCD6IP, FOXO3B, RBM8A, SELENOW, PTCD3, POLR1A, GRB2, DDX1, ECI1, ACTN4, VASP, TMEM138, CYB561A3, PPIH,
ATP6V0C, PAFAH1B1, RAB10, LRRC58, COQ8A, AP3S2, SNF8, TARS3, MRPL15, CALR, TBL2, UGCG, SART1, PITPNA, KLF6, C1D, POLR2C, CZIB, ANXA4, SOCS7, GMCL1, SMG8, KRCC1, HAUS6, TIAL1,
H4C11, EPAS1, TSG101, TRIAP1, GANAB, TM2D3, KANSL1, SPINDOC, METTL25B, ISG20L2, NDUFAF5, ESF1, TBX3, CLASRP, NUMBL, SLC20A1, TMX4, SDHAF3, HEATR5A, MOB4, UBE2V2, RPL9, LIAS, CCDC137, SDCBP,
ZNF830, CCT6B, TUT1, TRAF6, RAG1, RPL30, NET1, GPHRB, SIAH2, TTC23, LTA4H, LRRC28, PANK1, RPL39, TIMELESS, MRPL27, EME1, VCP, UBTD2, TEN1, ACOX1, H3C2, SLC7A6OS, PRMT7, KLHL11,
PIGW, MYO19, INPP5K, RICTOR, RSAD1, RPP25, PCNX4, POLR3G, MBLAC2, DNAL1, H2BC12, H2AC12, WASHC2C, KPNA2, COPS6, TSR1, ACAA1, TMEM9B, ANTKMT, SLC24A1, INTS14, VMP1, PTRH2, PAPOLG, GNAQ
